InterPro Predicted Protein Domain Annotations
Organism: Homo sapiens
Source: Harmonizome
Protein domains predicted for gene products based on sequence similarity to known domain signatures

Tachykinin: TAC1
NADH-ubiquinone oxidoreductase flavoprotein 3: NDUFV3
Ornithine decarboxylase: AZIN1, AZIN2, ODC1
FAM110: FAM110A, FAM110B, FAM110C, FAM110D
Protein of unknown function DUF3689: TRPC4AP
Toll-like receptor 9: TLR9
Major urinary protein: LCN9
Protein of unknown function DUF4548: C1orf105
Ferlin B-domain: DYSF, FER1L5, FER1L6, MYOF, OTOF
TEA/ATTS: TEAD1, TEAD2, TEAD3, TEAD4
Kinetochore Mis14: NSL1
Somatostatin receptor 4: SSTR4
Ornithine decarboxylase antizyme 3: OAZ3
Deoxyribonuclease I: DNASE1, DNASE1L1, DNASE1L2, DNASE1L3
Protein of unknown function DUF1387: SPATS2, SPATS2L
Frizzled-2: FZD2
Protein of unknown function DUF4576: C5orf46
Suppressor of IKBKE 1: FGFR1OP2, SIKE1
CVC domain: VSX1, VSX2
HAD hydrolase, subfamily IA: ACAD10, ENOPH1, EPHX2, PUDP, HDHD3, NANP
G2A lysophosphatidylcholine receptor: GPR132
Talin-2: TLN2
Melatonin receptor 1B: MTNR1B
Apelin: APLN
Phytanoyl-CoA dioxygenase: PHYH, PHYHD1
Stonin homology: STON1, STON2
Protein of unknown function DUF544: MINDY1, MINDY2
Protein of unknown function DUF1682: CCDC47
Carbonic anhydrase, CA1: CA1
Somatostatin: SST
